# non-syndromic X-linked intellectual disability 50

Organism: Homo sapiens
Source: Rat Genome Database disease ontology annotations
Evidence codes: EXP inferred from experiment; IAGP association of genotype and phenotype

A non-syndromic X-linked intellectual disability characterized by moderate intellectual disability that has material basis in mutation in a region on chromosome Xp11.3-p11.21.

Genes annotated directly (1):
- SYN1 (synapsin I): EXP from CTD; IAGP from ClinVar; IAGP from OMIM; 1 more

Identifier: DOID:0112029
Synonyms: INTELLECTUAL DISABILITY, X-LINKED 50; MRX50; XLID50; X-linked intellectual developmental disorder 50; X-linked mental retardation 50
Parent terms: is a non-syndromic X-linked intellectual disability
